positive regulation of hydrolase activity
Homo sapiens, Harmonizome dataset GO Biological Process Annotations 2025

Any process that activates or increases the frequency, rate or extent of hydrolase activity, the catalysis of the hydrolysis of various bonds. (Gene Ontology, GO_0051345)

Link: http://amigo.geneontology.org/amigo/term/GO:0051345
Set type: biological process
Association: gene-biological process associations from curated gene annotations
Measurement: association by literature curation

Genes (99):
- DOCK11 (dedicator of cytokinesis 11)
- CCL24 (C-C motif chemokine ligand 24)
- SNX9 (sorting nexin 9)
- BMP2 (bone morphogenetic protein 2)
- RASGRF1 (Ras protein specific guanine nucleotide releasing factor 1)
- RAPGEF2 (Rap guanine nucleotide exchange factor 2)
- PLIN5 (perilipin 5)
- RTN4R (reticulon 4 receptor)
- USP6NL (USP6 N-terminal like)
- ROCK1 (Rho associated coiled-coil containing protein kinase 1)
- THY1 (Thy-1 cell surface antigen)
- RHOC (ras homolog family member C)
- RGS7 (regulator of G protein signaling 7)
- ITGB1 (integrin subunit beta 1)
- RAP1GAP (RAP1 GTPase activating protein)
- ODAM (odontogenic, ameloblast associated)
- MTMR9 (myotubularin related protein 9)
- ARAP1 (ArfGAP with RhoGAP domain, ankyrin repeat and PH domain 1)
- RGS6 (regulator of G protein signaling 6)
- ARHGAP11B (Rho GTPase activating protein 11B)
- RAPGEF3 (Rap guanine nucleotide exchange factor 3)
- RCN3 (reticulocalbin 3)
- ARHGAP11A (Rho GTPase activating protein 11A)
- PRPF38B (pre-mRNA processing factor 38B)
- LARS1 (leucyl-tRNA synthetase 1)
- WRN (WRN RecQ like helicase)
- SRGAP2 (SLIT-ROBO Rho GTPase activating protein 2)
- USP17L2 (ubiquitin specific peptidase 17 like family member 2)
- TBC1D30 (TBC1 domain family member 30)
- RIC1 (RIC1 partner of RAB6A GEF complex)
- PLXNB1 (plexin B1)
- F2R (coagulation factor II thrombin receptor)
- SGSM3 (small G protein signaling modulator 3)
- CCL26 (C-C motif chemokine ligand 26)
- DVL3 (dishevelled segment polarity protein 3)
- RGPD1 (RANBP2 like and GRIP domain containing 1)
- DOCK8 (dedicator of cytokinesis 8)
- CCL19 (C-C motif chemokine ligand 19)
- TBC1D7 (TBC1 domain family member 7)
- HRAS (HRas proto-oncogene, GTPase)
- PKP4 (plakophilin 4)
- PRTN3 (proteinase 3)
- SH3BP1 (SH3 domain binding protein 1)
- DOCK10 (dedicator of cytokinesis 10)
- RHOA (ras homolog family member A)
- RAP1A (RAP1A, member of RAS oncogene family)
- TGM2 (transglutaminase 2)
- REPS1 (RALBP1 associated Eps domain containing 1)
- SNX13 (sorting nexin 13)
- SNX18 (sorting nexin 18)
- RAPGEF6 (Rap guanine nucleotide exchange factor 6)
- NF1 (neurofibromin 1)
- PRSS22 (serine protease 22)
- EZH2 (enhancer of zeste 2 polycomb repressive complex 2 subunit)
- EVI5 (ecotropic viral integration site 5)
- ZC3H15 (zinc finger CCCH-type containing 15)
- CCL11 (C-C motif chemokine ligand 11)
- RGS1 (regulator of G protein signaling 1)
- TBC1D20 (TBC1 domain family member 20)
- RAPGEF1 (Rap guanine nucleotide exchange factor 1)
- RASGRP2 (RAS guanyl releasing protein 2)
- ARHGEF7 (Rho guanine nucleotide exchange factor 7)
- CD200 (CD200 molecule)
- ALS2 (alsin Rho guanine nucleotide exchange factor ALS2)
- GBA3 (glucosylceramidase beta 3 (gene/pseudogene))
- NTRK1 (neurotrophic receptor tyrosine kinase 1)
- DOCK9 (dedicator of cytokinesis 9)
- CAV2 (caveolin 2)
- APOA1 (apolipoprotein A1)
- MAPK12 (mitogen-activated protein kinase 12)
- RGS10 (regulator of G protein signaling 10)
- RSU1 (Ras suppressor protein 1)
- MAPRE2 (microtubule associated protein RP/EB family member 2)
- BCAR3 (BCAR3 adaptor protein, NSP family member)
- ADCYAP1 (adenylate cyclase activating polypeptide 1)
- GNB5 (G protein subunit beta 5)
- SFTPA2 (surfactant protein A2)
- F2RL1 (F2R like trypsin receptor 1)
- ECT2 (epithelial cell transforming 2)
- RAB11FIP2 (RAB11 family interacting protein 2)
- RGS16 (regulator of G protein signaling 16)
- RAB3GAP1 (RAB3 GTPase activating protein catalytic subunit 1)
- MMUT (methylmalonyl-CoA mutase)
- RGS8 (regulator of G protein signaling 8)
- SEMA4D (semaphorin 4D)
- SGSM2 (small G protein signaling modulator 2)
- PDZD2 (PDZ domain containing 2)
- S100A10 (S100 calcium binding protein A10)
- EVI5L (ecotropic viral integration site 5 like)
- CHP2 (calcineurin like EF-hand protein 2)
- ASAP3 (ArfGAP with SH3 domain, ankyrin repeat and PH domain 3)
- RACK1 (receptor for activated C kinase 1)
- TBC1D2 (TBC1 domain family member 2)
- AGRN (agrin)
- LIMS1 (LIM zinc finger domain containing 1)
- CTSH (cathepsin H)
- MAP4K4 (mitogen-activated protein kinase kinase kinase kinase 4)
- NDEL1 (nudE neurodevelopment protein 1 like 1)
- ITGA6 (integrin subunit alpha 6)
